Organism: Drosophila melanogaster
Source: Gene Ontology annotations
Aspect: molecular function
Evidence codes: IBA biological aspect of ancestor; IDA direct assay

Genes annotated directly (4):
- Gle1 (Gle1 RNA export mediator): enables, IBA
- IntS11 (Integrator 11): enables, IDA PMID:36180473
- IntS4 (Integrator 4): enables, IDA PMID:36180473
- IntS9 (Integrator 9): enables, IDA PMID:36180473

GO term: inositol hexakisphosphate binding
Binding to inositol hexakisphosphate.
Identifier: GO:0000822
Synonyms: InsP6 binding; IP6 binding
Parent terms: is a anion binding; is a alcohol binding
